# Mycoplasma-Induced Stevens-Johnson Syndrome

Organism: Homo sapiens
Source: Harmonizome dataset DisGeNET Gene-Disease Associations
Set type: disease
Association: gene-disease associations curated from genetic association studies
Measurement: genetic association by data aggregation from genome-wide association and other genetic association studies

Genes (30):
PTGIS, RBX1, COPS5, NFKBIZ, CUL4A, NEDD4, CELF2, CSF3, MIF, RB1, ELMO1, PML, CUL1, EP300, HLA-B, HLA-C, IFNG, NOS2, PARP1, PSMC5, DERL1, CTNNB1, VCP, NUCB1, CAV1,
ALB, IFNA2, PTGER3, FBXO6, HLA-A

Link: https://www.disgenet.org/browser/0/1/0/C3658301
